microRNA set: SPEN
Species: Homo sapiens
Database: miEAA, NPInter precursor

microRNAs (3):
hsa-mir-181c, hsa-mir-181d, hsa-mir-320a
